# negative regulation of pathway-restricted smad protein phosphorylation

Organism: Homo sapiens
Source: Harmonizome dataset GO Biological Process Annotations
Set type: biological process
Association: gene-biological process associations from curated gene annotations
Measurement: association by literature curation

Any process that decreases the rate, frequency or extent of pathway-restricted SMAD protein phosphorylation. Pathway-restricted SMAD proteins and common-partner SMAD proteins are involved in the transforming growth factor beta receptor signaling pathways. (Gene Ontology, GO_0060394)

Genes (10):
- PBLD (phenazine biosynthesis like protein domain containing)
- PMEPA1 (prostate transmembrane protein, androgen induced 1)
- DKK1 (dickkopf Wnt signaling pathway inhibitor 1)
- SNX25 (sorting nexin 25)
- SMAD6 (SMAD family member 6)
- GREM1 (gremlin 1, DAN family BMP antagonist)
- NOG (noggin)
- STRAP (serine/threonine kinase receptor associated protein)
- SMAD7 (SMAD family member 7)
- LDLRAD4 (low density lipoprotein receptor class A domain containing 4)

Link: http://amigo.geneontology.org/amigo/term/GO:0060394
